Organism: Mus musculus
Source: Gene Ontology annotations
Aspect: biological process
Evidence codes: NAS non-traceable author statement

Genes annotated directly (5):
- Ap3b2 (adaptor-related protein complex 3, beta 2 subunit): involved in, NAS PMID:15537701
- Ap3d1 (adaptor-related protein complex 3, delta 1 subunit): involved in, NAS PMID:15537701
- Ap3m2 (adaptor-related protein complex 3, mu 2 subunit): involved in, NAS PMID:15537701
- Ap3s1 (adaptor-related protein complex 3, sigma 1 subunit): involved in, NAS PMID:15537701
- Ap3s2 (adaptor-related protein complex 3, sigma 2 subunit): involved in, NAS PMID:15537701

Complexes and other annotated entities (2):
- Neuronal AP-3 Adaptor complex, sigma3a variant: involved in, NAS PMID:15537701
- Neuronal AP-3 Adaptor complex, sigma3b variant: involved in, NAS PMID:15537701

GO term: synaptic vesicle coating
The formation of clathrin coated pits in the presynaptic membrane endocytic zone, triggered by the presence of high concentrations of synaptic vesicle components. This process leads to, but does not include budding of the membrane to form new vesicles.
Identifier: GO:0016183
Parent terms: is a vesicle coat assembly; part of synaptic vesicle budding from presynaptic endocytic zone membrane
